nicotinate-nucleotide adenylyltransferase activity (GO:0004515)
Homo sapiens, miEAA, GO Annotations indirect mature

microRNAs (163):
hsa-let-7b-5p, hsa-miR-101-5p, hsa-miR-122-5p, hsa-miR-1224-5p, hsa-miR-1227-3p, hsa-miR-1233-5p, hsa-miR-124-3p, hsa-miR-1247-3p, hsa-miR-1255a, hsa-miR-1255b-5p, hsa-miR-125b-5p, hsa-miR-1275, hsa-miR-1304-5p, hsa-miR-149-5p, hsa-miR-150-5p, hsa-miR-1537-5p, hsa-miR-17-3p, hsa-miR-185-3p, hsa-miR-1908-5p, hsa-miR-1976, hsa-miR-203a-3p, hsa-miR-214-5p, hsa-miR-218-5p, hsa-miR-221-5p, hsa-miR-223-3p,
hsa-miR-25-5p, hsa-miR-29a-3p, hsa-miR-30a-5p, hsa-miR-3173-3p, hsa-miR-3184-5p, hsa-miR-3202, hsa-miR-328-5p, hsa-miR-342-3p, hsa-miR-342-5p, hsa-miR-3621, hsa-miR-3622b-5p, hsa-miR-377-5p, hsa-miR-383-3p, hsa-miR-3915, hsa-miR-3960, hsa-miR-423-5p, hsa-miR-4260, hsa-miR-4278, hsa-miR-4279, hsa-miR-4300, hsa-miR-4328, hsa-miR-4418, hsa-miR-4455, hsa-miR-4466, hsa-miR-4492,
hsa-miR-4493, hsa-miR-4498, hsa-miR-4508, hsa-miR-450a-2-3p, hsa-miR-4511, hsa-miR-4533, hsa-miR-455-3p, hsa-miR-4664-5p, hsa-miR-4665-5p, hsa-miR-4683, hsa-miR-4689, hsa-miR-4695-5p, hsa-miR-4697-3p, hsa-miR-4715-3p, hsa-miR-4716-3p, hsa-miR-4718, hsa-miR-4720-5p, hsa-miR-4722-3p, hsa-miR-4723-5p, hsa-miR-4735-5p, hsa-miR-4772-3p, hsa-miR-4775, hsa-miR-4779, hsa-miR-4781-5p, hsa-miR-4799-3p,
hsa-miR-484, hsa-miR-4999-5p, hsa-miR-5001-5p, hsa-miR-5008-5p, hsa-miR-5089-3p, hsa-miR-5089-5p, hsa-miR-509-3-5p, hsa-miR-509-5p, hsa-miR-548b-3p, hsa-miR-5572, hsa-miR-5588-5p, hsa-miR-5591-5p, hsa-miR-562, hsa-miR-5697, hsa-miR-5698, hsa-miR-574-5p, hsa-miR-583, hsa-miR-590-3p, hsa-miR-592, hsa-miR-597-5p, hsa-miR-6079, hsa-miR-6086, hsa-miR-6090, hsa-miR-615-3p, hsa-miR-615-5p,
hsa-miR-619-5p, hsa-miR-6499-3p, hsa-miR-6506-5p, hsa-miR-6514-3p, hsa-miR-6516-5p, hsa-miR-658, hsa-miR-663a, hsa-miR-6716-5p, hsa-miR-6717-5p, hsa-miR-6726-5p, hsa-miR-6727-3p, hsa-miR-6732-5p, hsa-miR-6740-5p, hsa-miR-6741-5p, hsa-miR-6744-5p, hsa-miR-6747-3p, hsa-miR-675-5p, hsa-miR-6751-5p, hsa-miR-6752-5p, hsa-miR-6765-3p, hsa-miR-6776-5p, hsa-miR-6778-3p, hsa-miR-6778-5p, hsa-miR-6787-5p, hsa-miR-6794-5p,
hsa-miR-6795-5p, hsa-miR-6802-5p, hsa-miR-6803-5p, hsa-miR-6805-5p, hsa-miR-6811-3p, hsa-miR-6814-5p, hsa-miR-6815-5p, hsa-miR-6825-5p, hsa-miR-6827-5p, hsa-miR-6835-5p, hsa-miR-6842-5p, hsa-miR-6847-3p, hsa-miR-6852-5p, hsa-miR-6858-5p, hsa-miR-6865-5p, hsa-miR-6867-5p, hsa-miR-6870-5p, hsa-miR-6885-5p, hsa-miR-6887-5p, hsa-miR-6891-5p, hsa-miR-7106-5p, hsa-miR-7109-5p, hsa-miR-7110-5p, hsa-miR-7111-5p, hsa-miR-7155-5p,
hsa-miR-744-5p, hsa-miR-762, hsa-miR-765, hsa-miR-7704, hsa-miR-7846-3p, hsa-miR-7851-3p, hsa-miR-7854-3p, hsa-miR-7977, hsa-miR-8072, hsa-miR-8073, hsa-miR-8485, hsa-miR-9-5p, hsa-miR-920
